Organism: Drosophila melanogaster
Source: Alliance of Genome Resources disease annotations
Evidence codes: IEA electronic annotation

Associated genes (1):
- mr (morula): marker via orthology, IEA based on ANAPC2 (Hsa)

Disease: lung adenoma
A lung benign neoplasm that derives from glandular epithelial cells.
Identifier: DOID:5386
Synonyms: adenoma of lung; pulmonary adenoma
Parent terms: is a lung benign neoplasm; is a adenoma
